Organism: Canis lupus familiaris
Source: Gene Ontology annotations
Aspect: biological process
Evidence codes: IEA electronic annotation

Genes annotated directly (1):
- GSK3A (glycogen synthase kinase 3 alpha): involved in, IEA

GO term: positive regulation of adenylate cyclase-activating adrenergic receptor signaling pathway
Any process that activates or increases the frequency, rate or extent of the adenylate cyclase-activating adrenergic receptor protein signaling pathway. An adrenergic receptor signaling pathway is the series of molecular signals generated as a consequence of an adrenergic receptor binding to one of its physiological ligands.
Identifier: GO:0071879
Synonyms: positive regulation of adrenergic receptor signalling pathway
Parent terms: is a positive regulation of G protein-coupled receptor signaling pathway
Regulates: positively regulates adrenergic receptor signaling pathway
